Phenotype: migratory trunk neural crest
Species: Danio rerio
Database: ZFIN single-gene phenotypes, by affected structure or process
Description: Migratory trunk neural crest population that develops from premigratory trunk neural crest. This group of neural crest has undergone ectomesenchymal transition and delamination.
Identifier: ZFA:0007093
Parent terms: is a trunk neural crest; is a migratory neural crest
Aspect: zebrafish anatomy

Genes whose perturbation gives this phenotype (1):
- cdx4 (caudal type homeobox 4): (neural crest cell migration decreased process quality) cdx4<ch107/ch107> ZDB-PUB-210815-1
